autosomal dominant intellectual developmental disorder 10
Xenopus tropicalis, Alliance of Genome Resources disease annotations

An autosomal dominant intellectual developmental disorder that has material basis in an autosomal dominant mutation of the CACNG2 gene on chromosome 22q12.3.

Identifier: DOID:0070040
Synonyms: autosomal dominant mental retardation 10; autosomal dominant non-syndromic intellectual disability 10; CACNG2-RELATED CONDITION; INTELLECTUAL DISABILITY, AUTOSOMAL DOMINANT 10; MRD10
Parent terms: is a autosomal dominant intellectual developmental disorder
Evidence codes: IEA electronic annotation

Associated genes (1):
- cacng2 (calcium channel, voltage-dependent, gamma subunit 2): implicated via orthology, IEA based on CACNG2 (Hsa)
